Organism: Rattus norvegicus
Source: Gene Ontology annotations
Aspect: biological process
Evidence codes: IMP mutant phenotype

Genes annotated directly (2):
- Acta2 (actin alpha 2, smooth muscle): involved in, IMP PMID:24204762
- Mrtfa (myocardin related transcription factor A): involved in, IMP PMID:31928221

GO term: positive regulation of hepatic stellate cell contraction
Any process that activates or increases the frequency, rate or extent of hepatic stellate cell contraction.
Identifier: GO:0061874
Parent terms: is a regulation of hepatic stellate cell contraction; is a positive regulation of actin filament-based movement
Regulates: positively regulates hepatic stellate cell contraction
